regulation of glycogen biosynthetic process
Homo sapiens, Harmonizome dataset GO Biological Process Annotations 2023

Any process that modulates the frequency, rate or extent of the chemical reactions and pathways resulting in the formation of glycogen. (Gene Ontology, GO_0005979)

Link: http://amigo.geneontology.org/amigo/term/GO_0005979
Set type: biological process
Association: gene-biological process associations from curated gene annotations
Measurement: association by literature curation

Genes (26):
- GSK3B (glycogen synthase kinase 3 beta)
- GSK3A (glycogen synthase kinase 3 alpha)
- IRS2 (insulin receptor substrate 2)
- DYRK2 (dual specificity tyrosine phosphorylation regulated kinase 2)
- AKT2 (AKT serine/threonine kinase 2)
- IRS1 (insulin receptor substrate 1)
- SORBS1 (sorbin and SH3 domain containing 1)
- IGF2 (insulin like growth factor 2)
- INSR (insulin receptor)
- GCK (glucokinase)
- PPP1R3G (protein phosphatase 1 regulatory subunit 3G)
- PPP1R3D (protein phosphatase 1 regulatory subunit 3D)
- IGF1 (insulin like growth factor 1)
- PPP1R3C (protein phosphatase 1 regulatory subunit 3C)
- ENPP1 (ectonucleotide pyrophosphatase/phosphodiesterase 1)
- INS (insulin)
- AKT1 (AKT serine/threonine kinase 1)
- PASK (PAS domain containing serine/threonine kinase)
- SELENOS (selenoprotein S)
- INPP5K (inositol polyphosphate-5-phosphatase K)
- PPP1R3F (protein phosphatase 1 regulatory subunit 3F)
- EPM2AIP1 (EPM2A interacting protein 1)
- PTH (parathyroid hormone)
- PPP1R3A (protein phosphatase 1 regulatory subunit 3A)
- PPP1R3E (protein phosphatase 1 regulatory subunit 3E)
- PPP1R3B (protein phosphatase 1 regulatory subunit 3B)
